Organism: Sus scrofa
Source: Gene Ontology annotations
Aspect: molecular function
Evidence codes: IEA electronic annotation

Genes annotated directly (1):
- SLC29A2 (solute carrier family 29 member 2): enables, IEA

GO term: guanine transmembrane transporter activity
Enables the transfer of guanine, 2-amino-6-hydroxypurine, from one side of a membrane to the other.
Identifier: GO:0015208
Parent terms: is a purine nucleobase transmembrane transporter activity
